# hereditary spherocytosis type 2

Organism: Xenopus tropicalis
Source: Alliance of Genome Resources disease annotations
Evidence codes: IEA electronic annotation

A hereditary spherocytosis that has material basis in an autosomal dominant mutation of the SPTB gene on chromosome 14q23.3.

Associated genes (1):
- sptb (spectrin beta, erythrocytic): implicated via orthology, IEA based on SPTB (Hsa)

Identifier: DOID:0110917
Synonyms: HS2; SPH2; Spherocytosis, Type 2
Parent terms: is a autosomal dominant disease; is a hereditary spherocytosis
